Organism: Arabidopsis thaliana
Source: Gene Ontology annotations
Aspect: biological process
Evidence codes: IDA direct assay; IGI genetic interaction; IMP mutant phenotype

Genes annotated directly (7):
- AT1G76630 (Tetratricopeptide repeat (TPR)-like superfamily protein): acts upstream of or within, IGI with CER7 PMID:27208312
- AT3G46960 (RNA helicase, ATP-dependent, SK12/DOB1 protein): acts upstream of or within, IGI with CER7 PMID:27208312
- HAG1 (histone acetyltransferase of the GNAT family 1): acts upstream of or within, IDA PMID:29506042; IMP PMID:29506042
- MYB94 (myb domain protein 94): involved in, IMP PMID:25305760
- MYB96 (myb domain protein 96): involved in, IMP PMID:21398568
- VIP3 (Transducin/WD40 repeat-like superfamily protein): acts upstream of or within, IGI with CER7 PMID:27208312
- WRI4 (Integrase-type DNA-binding superfamily protein): acts upstream of or within, IMP PMID:27337244

GO term: positive regulation of wax biosynthetic process
Any process that activates or increases the frequency, rate or extent of wax biosynthetic process.
Identifier: GO:1904278
Synonyms: positive regulation of wax anabolism; positive regulation of wax biosynthesis; positive regulation of wax formation; positive regulation of wax synthesis; up regulation of wax anabolism; up regulation of wax biosynthesis
Parent terms: is a positive regulation of lipid biosynthetic process; is a regulation of wax biosynthetic process
Regulates: positively regulates wax biosynthetic process
